RUNX1 interacts with co-factors whose precise effect on RUNX1 targets is not known
Homo sapiens, miEAA, miRPathDB Reactome mature

microRNAs (17):
hsa-let-7b-5p, hsa-miR-127-5p, hsa-miR-155-5p, hsa-miR-181a-5p, hsa-miR-181b-5p, hsa-miR-186-5p, hsa-miR-194-5p, hsa-miR-200b-3p, hsa-miR-200c-3p, hsa-miR-218-5p, hsa-miR-222-3p, hsa-miR-27a-3p, hsa-miR-30c-5p, hsa-miR-376c-3p, hsa-miR-615-3p, hsa-miR-92a-3p, hsa-miR-934
